Organism: Homo sapiens
Source: miEAA, miRPathDB GO Biological process mature

microRNAs (4):
- hsa-miR-138-5p
- hsa-miR-200a-3p
- hsa-miR-206
- hsa-miR-324-3p

microRNA set: branch elongation of an epithelium
